Relations of Homo sapiens TRA2A in MSigDB transcription factor motif sets, through Pathway Commons

TRA2A has its expression controlled by ATP12A; CEBPA; GATA2; LEF1; NKX2-1; SP1; YY1; ZEB1.